# intracellular iron ion homeostasis

Organism: Bos taurus
Source: Gene Ontology annotations
Aspect: biological process
Evidence codes: IBA biological aspect of ancestor; IEA electronic annotation; ISS sequence or structural similarity

A homeostatic process involved in the maintenance of a steady state level of iron ions within a cell.

Genes annotated directly (10):
- ATP6V0D1 (ATPase H+ transporting V0 subunit d1): involved in, IEA; ISS
- ATP6V1G1 (ATPase H+ transporting V1 subunit G1): involved in, ISS; IEA
- CYB561A3 (cytochrome b561 family member A3): involved in, ISS; IBA
- FBXL5 (F-box and leucine rich repeat protein 5): involved in, IEA; ISS
- FTMT (ferritin mitochondrial): involved in, IEA; ISS
- IREB2 (iron responsive element binding protein 2): involved in, IBA; IEA
- MECR (mitochondrial trans-2-enoyl-CoA reductase): acts upstream of, ISS
- MYC (MYC proto-oncogene, bHLH transcription factor): involved in, ISS; IEA
- SCARA5 (scavenger receptor class A member 5): involved in, ISS; IEA
- SLC11A1 (solute carrier family 11 member 1): involved in, IEA; IBA

Genes annotated directly: involved in, IEA (37):
A0A3Q1MM35, A0A3Q1NGZ9, A0AAA9T4U7, A0AAA9T9A8, A0AAA9TZS7, A0ABI0NRW7, ABCB7, BMP6, BOLA2B, EGLN1, F1MUL1, FTH1, FTL, FXN, G3MWZ8, G3MXN1, G3N313, GDF2, HAMP, HEPHL1, HJV, HMOX1, HPX, LOC101905830, LOC104970886,
LOC107132075, LOC112445020, LOC783993, NCOA4, NUBP1, PICALM, SLC40A1, SMAD1, SMAD5, TF, TFR2, TFRC

Genes annotated directly: involved in, IBA (9):
ACO1 CISD1 CYB561 CYBRD1 FRRS1 GLRX3 LOC112441543 LOC533308 SLC11A2

Genes annotated directly: involved in, ISS (5):
- ATP6V0A2 (ATPase H+ transporting V0 subunit a2)
- SOD1 (superoxide dismutase 1)
- ATP6V1A (ATPase H+ transporting V1 subunit A)
- ATP6AP1 (ATPase H+ transporting accessory protein 1)
- VMA22 (vacuolar ATPase assembly factor VMA22)

Further genes annotated to more specific terms (2):
SLC39A14, SLC39A8

Identifier: GO:0006879
Synonyms: cellular iron ion homeostasis
Parent terms: is a intracellular monoatomic cation homeostasis; is a inorganic ion homeostasis
Child terms with annotated genes: iron import into cell (3)
